# Disease of mucous membrane

Organism: Homo sapiens
Source: DisGeNET, all sources
Class: Disease or Syndrome

Score below 0.1, mostly text-mined (30):
- SLC52A3 (solute carrier family 52 member 3)
- ACTB (actin beta)
- ANXA2 (annexin A2)
- CD79A (CD79a molecule)
- DSG1 (desmoglein 1)
- DSG3 (desmoglein 3)
- F2RL1 (F2R like trypsin receptor 1)
- FANCE (FA complementation group E)
- FPR2 (formyl peptide receptor 2)
- MMP9 (matrix metallopeptidase 9)
- MSN (moesin)
- PLEC (plectin)
- PLG (plasminogen)
- MAPK3 (mitogen-activated protein kinase 3)
- RPE65 (retinoid isomerohydrolase RPE65)
- CXCL12 (C-X-C motif chemokine ligand 12)
- SST (somatostatin)
- TFAM (transcription factor A, mitochondrial)
- TIMP1 (TIMP metallopeptidase inhibitor 1)
- TTR (transthyretin)
- UVRAG (UV radiation resistance associated)
- EZR (ezrin)
- TP63 (tumor protein p63)
- NR1I2 (nuclear receptor subfamily 1 group I member 2)
- PPARGC1A (PPARG coactivator 1 alpha)
- CKAP4 (cytoskeleton associated protein 4)
- SLC52A1 (solute carrier family 52 member 1)
- NOD2 (nucleotide binding oligomerization domain containing 2)
- ELOVL6 (ELOVL fatty acid elongase 6)
- POTEF (POTE ankyrin domain family member F)

UMLS: C0151785
